Chromosome 3q29 microduplication syndrome
Homo sapiens, Enrichr library Rare Diseases AutoRIF ARCHS4 Predictions

Set type: genes associated with a disease
Resource: https://amp.pharm.mssm.edu/geneshot/

Genes (200):
ACTN4, ACTR2, ADAM15, ADAM9, ADIPOR2, AFF4, AHCTF1, AKT1, ALCAM, ANKRD52, ANLN, AP1G1, APLP2, ARCN1, ARFGEF2, ARHGAP11A, ARHGAP29, ARHGAP35, ARHGEF12, ATAD2, ATP11B, ATP2A2, ATRN, BAZ1B, BLTP2,
BPNT2, BTBD1, CALR, CANT1, CANX, CAPRIN1, CCDC47, CCDC6, CDC42BPB, CDC50A, CEP55, CERS2, CKAP5, CLDN1, CLTC, CNOT1, CPD, CPT1A, CSDE1, CTNNA1, CTNND1, DAG1, DDB1, DDI2, DDX21,
DLG1, DLST, DVL3, DYNC1H1, ECT2, EFR3A, EIF3A, EIF3B, EIF4G1, ERBIN, ESYT2, ETF1, FAM120A, FAM168B, FAM91A1, FLNB, FNDC3B, FUBP3, GALNT10, GANAB, GCN1, GNG12, GPR107, GSPT1, GSR,
GTF2I, HACD2, HDGF, HDLBP, HECTD1, HNRNPU, HUWE1, IARS2, INCENP, IPO7, ITGB1, JPT2, KCTD3, KIF5B, KPNB1, KTN1, LARP1, LMNB1, LMNB2, LRPPRC, LRRC59, LURAP1L, MAPKAP1, MBTPS1, MED13,
MED13L, MKI67, MLEC, MTDH, MTFR1, MYH9, MYO1B, MYOF, NAA50, NACC1, NCEH1, NDST1, NIBAN2, NOP14, NOP9, NOTCH2, NPLOC4, NSD2, NSUN2, NUFIP2, NUP153, NUP98, OPA1, OSBP, OXSR1,
PAK2, PANK3, PDS5A, PGR, PI4K2B, PICALM, PIEZO1, PIP5K1A, PKM, PLOD2, POFUT1, PRKCI, PRKDC, PRLR, PRPF8, PSMD2, PTBP3, PTPN11, PURB, PVR, RACGAP1, RAD23B, RALGAPB, RCOR1, RNF169,
RYK, SEC16A, SEC61A1, SEMA3C, SERPINA6, SETD7, SLC39A7, SLC7A1, SLC7A11, SLC9A2, SLK, SMC4, STC2, STRN, STT3B, SUPT6H, TASOR2, TCF20, TFDP1, TFRC, TM9SF3, TMED5, TMOD3, TNPO1, TOPBP1,
TPM4, TPX2, TRAM2, TRAPPC10, TRIO, TRIP12, TRPS1, TWF1, TXNRD1, UBE3C, UBP1, UBQLN1, UBR5, UGGT1, UHMK1, USP32, VANGL1, WAPL, WDR26, XPO1, XPOT, ZDHHC20, ZDHHC5, ZFP91, ZNF664
